Organism: Homo sapiens
Source: Alliance of Genome Resources disease annotations
Evidence codes: IEP expression pattern; IMP mutant phenotype

Associated genes (2):
- TERT (telomerase reverse transcriptase): marker, IEP PMID:11237381
- CD40 (CD40 molecule): implicated, IMP PMID:20616215

Disease: plasma cell leukemia
A plasma cell neoplasm that is characterized by the presence of a circulating clonal plasma cell count that exceeds 2x10^9/L or is 20% of the leukocyte differential count.
Identifier: DOID:9513
Synonyms: plasma cell leukaemia; plasma cell leukemias; plasmacytic leukaemia; plasmacytic leukemia; plasmacytic leukemias
Parent terms: is a multiple myeloma
